Protein_POU5F1_17093407
Homo sapiens, Harmonizome dataset ESCAPE Omics Signatures of Genes and Proteins for Stem Cells

Study: PMID:17093407
Set type: PubMedID
Association: gene-PubMedID associations by PubMedID of publication reporting gene signature
Measurement: association by data aggregation

Genes (11):
- ARID3B (AT-rich interaction domain 3B)
- CDK1 (cyclin dependent kinase 1)
- DPF2 (double PHD fingers 2)
- EWSR1 (EWS RNA binding protein 1)
- GATAD2B (GATA zinc finger domain containing 2B)
- HDAC2 (histone deacetylase 2)
- ILF3 (interleukin enhancer binding factor 3)
- RYBP (RING1 and YY1 binding protein)
- SALL4 (spalt like transcription factor 4)
- SP1 (Sp1 transcription factor)
- ZNF219 (zinc finger protein 219)
